microRNA set: AC115115.2
Species: Homo sapiens
Database: miEAA, NPInter mature

microRNAs (1):
hsa-miR-106a-3p
